GO term: ribosomal small subunit assembly
Species: Rattus norvegicus
Database: Gene Ontology annotations
Description: The aggregation, arrangement and bonding together of constituent RNAs and proteins to form the small ribosomal subunit.
Identifier: GO:0000028
Parent terms: is a protein-RNA complex assembly; part of ribosome assembly; part of ribosomal small subunit biogenesis
Child terms with annotated genes: cytosolic small ribosomal subunit assembly (3); mitochondrial small ribosomal subunit assembly (9)
Aspect: biological process
Evidence codes: IBA biological aspect of ancestor; IEA electronic annotation; IMP mutant phenotype; ISO sequence orthology; ISS sequence or structural similarity

Genes annotated directly (10):
- Rps14 (ribosomal protein S14): involved in, IMP PMID:3378620; ISS; IBA
- Rps10 (ribosomal protein S10): involved in, IMP PMID:3378620
- Rps25 (ribosomal protein s25): involved in, IMP PMID:3378620
- Rps19 (ribosomal protein S19): involved in, ISO
- Eral1 (Era-like 12S mitochondrial rRNA chaperone 1): involved in, ISS; IBA; ISO
- Rps15 (ribosomal protein S15): involved in, IMP PMID:3378620
- Rps2 (ribosomal protein S2): involved in, IMP PMID:3378620
- Rps6 (ribosomal protein S6): involved in, IMP PMID:3378620
- Fau (FAU ubiquitin like and ribosomal protein S30 fusion): involved in, ISO
- Rpsa (ribosomal protein SA): involved in, IBA; IEA

Genes annotated directly: involved in, IBA (6):
- LOC120101650 (40S ribosomal protein S14-like)
- Pwp2 (PWP2, small subunit processome component)
- Rps28 (ribosomal protein S28)
- Rps28-ps4 (ribosomal protein S28, pseudogene 4)
- Rps28-ps5 (ribosomal protein S28, pseudogene 5)
- Rrp7a (ribosomal RNA processing 7 homolog A)

Further genes annotated to more specific terms (11):
- Abt1 (activator of basal transcription 1)
- Mcat (malonyl-CoA-acyl carrier protein transacylase)
- Mettl15 (methyltransferase 15, mitochondrial 12S rRNA N4-cytidine)
- Mettl17 (methyltransferase like 17)
- Noa1 (nitric oxide associated 1)
- Nsun4 (NOP2/Sun RNA methyltransferase 4)
- Prkdc (protein kinase, DNA-activated, catalytic subunit)
- Rbfa (ribosome binding factor A)
- Rcc1l (RCC1 like)
- Tfb1m (transcription factor B1, mitochondrial)
- Xrcc5 (X-ray repair cross complementing 5)
